# Ethylmalonic aciduria

Organism: Homo sapiens
Source: Human Phenotype Ontology gene annotations

The concentration of ethylmalonic acid in the urine, normalized for urine concentration, is above the upper limit of normal.

Genes with this phenotype in their diseases (10):
- ACADS (acyl-CoA dehydrogenase short chain): short chain acyl-CoA dehydrogenase deficiency (OMIM:201470); Short chain acyl-CoA dehydrogenase deficiency (ORPHA:26792, frequent)
- COX16 (cytochrome c oxidase assembly factor COX16): mitochondrial complex IV deficiency, nuclear type 22 (OMIM:619355, 1/2)
- ETFA (electron transfer flavoprotein subunit alpha): multiple acyl-CoA dehydrogenase deficiency (OMIM:231680)
- ETFB (electron transfer flavoprotein subunit beta): multiple acyl-CoA dehydrogenase deficiency (OMIM:231680)
- ETFDH (electron transfer flavoprotein dehydrogenase): multiple acyl-CoA dehydrogenase deficiency (OMIM:231680)
- ETHE1 (ETHE1 persulfide dioxygenase): Ethylmalonic encephalopathy (ORPHA:51188, very frequent); ethylmalonic encephalopathy (OMIM:602473, 5/5)
- HSPD1 (heat shock protein family D (Hsp60) member 1): leukodystrophy, hypomyelinating, 4 (OMIM:612233, 5/8)
- IARS2 (isoleucyl-tRNA synthetase 2, mitochondrial): Leigh syndrome (ORPHA:506, occasional)
- POLG (DNA polymerase gamma, catalytic subunit): mitochondrial DNA depletion syndrome 4a (OMIM:203700)
- SUCLG1 (succinate-CoA ligase GDP/ADP-forming subunit alpha): Fatal infantile lactic acidosis with methylmalonic aciduria (ORPHA:17, very rare)

Identifier: HP:0003219
Parent terms: is a Elevated urinary dicarboxylic acid level
